Inhibition of Signaling by Overexpressed EGFR
Homo sapiens, miEAA, miRPathDB Reactome mature

microRNAs (5):
- hsa-miR-145-5p
- hsa-miR-200a-3p
- hsa-miR-30a-3p
- hsa-miR-30d-3p
- hsa-miR-30e-3p
